Set: liver epithelial cell line
Species: Homo sapiens
Database: Harmonizome dataset TISSUES Text-mining Tissue Protein Expression Evidence Scores
Set type: tissue
Association: protein-tissue associations from automated text-mining of biomedical literature
Measurement: association by text-mining

Genes (133):
NBL1, PTPRN2, LANCL3, GJA1, GLIPR2, TFEC, GSTA3, GSTA2, GSTA4, GSTA1, HRAS, PTH, SLC5A4, SGK1, PTK2B, CHST8, CHST10, SLC22A13, CYP1B1, TAOK1, NEK1, SLC22A2, SLCO4C1, GLUL, AHR,
TREH, TP53, GSS, ANKH, CDH1, HBEGF, KRT19, COL5A2, TGFB1, HPRT1, ALB, SLC38A4, SRC, GJB2, SLC5A6, GJB1, JUN, CYP1A1, NHERF1, KCNJ16, SNAP91, TFEB, PKLR, CD9, CDH17,
GSTP1, CASP3, TMOD4, MRPS7, P2RY11, MED1, PPAN-P2RY11, GNAQ, TLK2, REL, CFTR, P2RY2, LAMC2, KL, LAP3, KCNJ4, AFP, BMX, SPP1, SLC38A2, UTS2R, PDS5B, ZHX2, HMOX1, TGOLN2,
SLC1A6, FOS, KYAT1, GPR15, RPS6, FN1, NHERF2, SLC1A5, TBX5, SLC9A1, DNAH8, NUMBL, ALPG, ALPL, ALPP, SEMA3F, PKM, PVR, GGT1, AXIN2, MYOCD, SLC30A1, YBX1, GLS, AKR1A1,
CYLD, COL4A3, AXL, EZR, AKAP13, SLC16A1, MMD, ENDOG, CALCA, DDC, KRT18, STX2, SLC22A6, GZMM, TOB1, NPPA, AP1M2, GP9, COL3A1, NFKBIA, KRAS, GLS2, AQP1, NQO1, WNT3A,
GSK3B, GATA4, HNF4A, CCN2, MET, AKR1B1, BMP4, HSP90AA1
